Organism: Macaca mulatta
Source: Gene Ontology annotations
Aspect: biological process
Evidence codes: IBA biological aspect of ancestor; IEA electronic annotation

Genes annotated directly: involved in, IEA (17):
- AGRN (agrin)
- APOE (apolipoprotein E)
- CDH8 (cadherin 8)
- CNTNAP4 (contactin associated protein family member 4)
- DAG1 (dystroglycan 1)
- GPR158 (G protein-coupled receptor 158)
- IGSF9 (immunoglobulin superfamily member 9)
- MDGA1 (MAM domain containing glycosylphosphatidylinositol anchor 1)
- MDGA2 (MAM domain containing glycosylphosphatidylinositol anchor 2)
- PTPRO (protein tyrosine phosphatase receptor type O)
- SLITRK2 (SLIT and NTRK like family member 2)
- SLITRK4 (SLIT and NTRK like family member 4)
- TNF (tumor necrosis factor)
- TUBA4A (tubulin alpha 4a)
- TUBB (tubulin beta class I)
- WNT3A (Wnt family member 3A)
- WNT5A (Wnt family member 5A)

Genes annotated directly: involved in, IBA (6):
CAMK1 CTTNBP2 NEDD4 NEDD4L SPARC SPARCL1

Further genes annotated to more specific terms (172):
SNCA ABHD17B SLITRK5 CYFIP2 RHOG GHRL S1PR2 PLPPR4 IGSF11 PLXNC1 RAC1 CRMP1 IL1RAPL2 ADAM10 CUX2 GRID1 SLITRK6 DCTN1 VPS35 ARHGAP33 SIPA1L1 SNX27 C1QL1 LZTS3 LSAMP
SYNDIG1 EPHB3 SLITRK3 DBN1 PTK2B CAMKV CNTNAP1 VANGL2 EPHB2 NTNG2 RAB17 CDC42 CAPRIN1 NAE1 PDZD11 WNT7A AGO2 CHRNA7 ARHGEF15 EFNA1 EPHA4 CLN3 TANC2 RAP2A PRMT8
PRICKLE1 ARHGAP22 LRP4 SETD5 CASKIN1 DLG5 LIN7B PPFIA2 SEMA4D LRFN5 LHFPL4 MARK1 WASL ABHD17A PAFAH1B1 LRRC4C ZDHHC17 CDK5 DOCK10 PRNP SRGAP1 NEGR1 GPRASP3 APP ICAM5
ABL1 SEMA3F IQSEC2 LIN7A OGT GPC4 ZDHHC8 DACT1 HTR4 MYCBP2 FYN SRPX2 KIF5B NLGN4X PSEN1 MAP1B OPCML RAC3 C1QL2 NTM CDK5R1 CLSTN2 AKT1 TREM2 CTNNB1
DLGAP4 FGF22 SEMA4C EIF4G1 NLGN1 DLG4 ASIC1 CPEB3 PTPRS EPHB1 NTN1 PRICKLE2 SARM1 BDNF RHOA DAB2IP SHANK3 UBE3B INS KCNK13 LRFN4 CLSTN3 RTN4R LRRK2 FGF7
LRRC4B RPS6KA5 ADGRG1 NRN1 ARHGAP44 NRP2 DVL1 RTN4 SEMA7A VSTM5 LRFN2 NECTIN3 PTPN13 SRGAP3 SDC2 SEMA4A TANC1 SRGAP2 CAPRIN2 IL1RAP CDKL5 LRRTM3 NEFL RAPGEF2 DCX
CACNA2D3 NGEF CRTAC1 SRCIN1 ARHGAP4 GRID2 IL1RAPL1 CARMIL3 RELN NEUROD2 ARHGAP32 YWHAZ ANAPC2 CBLN1 PPP1R9B ROCK1 CDH2 EGLN1 CDC20 CLSTN1 EPHA7 NEURL1

GO term: regulation of synapse organization
Any process that modulates the physical form of a synapse, the junction between a neuron and a target (neuron, muscle, or secretory cell).
Identifier: GO:0050807
Synonyms: regulation of synapse organisation; regulation of synapse structure
Parent terms: is a regulation of cellular component organization; part of regulation of synapse structure or activity
Regulates: regulates synapse organization
Child terms with annotated genes: regulation of synapse structural plasticity (3); regulation of synapse assembly (101); regulation of synapse maturation (19); regulation of presynapse organization (20); regulation of postsynapse organization (86); regulation of synaptic membrane adhesion (1); regulation of presynaptic membrane organization (1); regulation of neuromuscular junction development (5); regulation of modification of synaptic structure (10); regulation of synapse pruning (8); negative regulation of synapse organization (7)
